GO term: RNA-directed RNA polymerase activity
Species: Schizosaccharomyces pombe
Database: Gene Ontology annotations
Description: Catalysis of the reaction: nucleoside triphosphate + RNA(n) = diphosphate + RNA(n+1); uses an RNA template, i.e. the catalysis of RNA-template-directed extension of the 3'-end of an RNA strand by one nucleotide at a time.
Identifier: GO:0003968
Synonyms: RdRP activity; RNA nucleotidyltransferase (RNA-directed) activity; RNA-dependent RNA polymerase activity; RNA-dependent RNA replicase activity; RNA-directed 5'-3' RNA polymerase activity
Parent terms: is a 5'-3' RNA polymerase activity
Aspect: molecular function
Evidence codes: EXP inferred from experiment; IBA biological aspect of ancestor; IDA direct assay; IEA electronic annotation; IMP mutant phenotype; IPI physical interaction

Genes annotated directly (1):
- rdp1 (RNA-directed RNA polymerase (RDRC) Rdp1): enables, EXP (part of siRNA-mediated pericentric heterochromatin formation) PMID:15607976; IDA PMID:15607976; EXP (part of siRNA-mediated pericentric heterochromatin formation) PMID:15615848; IMP (part of regulatory ncRNA-mediated heterochromatin formation) PMID:20062003; 2 more

Complexes and other annotated entities (1):
- RNA-directed RNA polymerase complex: enables, IPI PMID:15607976
